Organism: Homo sapiens
Source: Harmonizome dataset Sanger Dependency Map Cancer Cell Line Proteomics
Set type: cell line
Association: gene-cell line associations by differential expression of genes across cell lines
Measurement: protein expression by mass spectrometry

Higher abundance (99):
AASTH16, ABCD1, ACAD9, AFAP1, ALCAM, ALPG, ANAPC7, AP2A1, AP2M1, ARHGEF17, ATPAF1, ATRAID, BCAM, CAV1, CDC42BPB, CDS1, CFAP70, COX14, CTSZ, DBN1, DCBLD2, DLG1, DNAJC13, EFEMP1, EHD1,
ENG, ENPP4, FLNC, GFM2, GLIPR2, GLS, GNAI1, GNB3, GNB4, HKDC1, IRAK1, ITGB8, KANK2, LAMC1, LRP1, MAP3K7, MAP7D1, MAVS, MCAM, MGST3, MIMS2, MRPL33, MRPS21, MT-ATP6, MXRA7,
NDUFA11, NDUFA3, NFS1, NSUN5, OPA3, OSBPL10, PAWR, PDLIM2, PDLIM7, PDP1, PDRG1, PGRMC2, PHB2, PHLDB2, PITPNA, PLCB4, PLCD3, PLXND1, PPP3CC, PRIM1, PRKAR2B, PRKCA, PTPRF, PTRH1, RAB11FIP5,
RAB22A, RAI14, ROMO1, ROR1, RPL37A, RPP30, RPS23, RPS27L, RRAS2, SCP2, SDC4, SEMA3C, SMPD1, SSBP1, STX16, SYNPO, TAS2R13, TFAP4, TLK2, TRIOBP, TRMT1L, UQCR11, USF2, USP9X

Lower abundance (98):
ABL1, ACTG1P22, AFG2B, ANKFY1, ATG5, ATP2A3, BLOC1S4, CCDC117, CHD8, COL3A1, CPM, CTIF, DOHH, DPY19L1, DTX3L, DUS3L, EFNB3, ELP3, EMC3, EMC6, EPSTI1, GDAP2, GINS3, GLYCTK, GMPPA,
GNB1L, GNPAT, HEATR3, INHBA, ITPR2, JUNB, KDM5B, KRT79, LRRC37A5P, LZTS1, MARK2, MCMBP, MFSD6, MUL1, MYO1E, NECAP1, NFRKB, NLRX1, NMI, NUBP1, NUDT3, NUDT8, OR4A7P, ORC2, ORC3,
PEX5, PITX1, PLEKHG3, POLR2B, POLR2G, PPM1A, PPP2R5E, PPP4R2, PPP6R2, PRDM10, PRKAG1, PTPRG, PTX3, RBMX2, RNF113A, RNF214, RNGTT, RPA3, SLC8A1, SLU7, SMYD3, SORD, STK39, SUPT6H, TATDN1,
TBCEL, THSD7A, TKFC, TMEM68, TMX4, TOP2A, TPBG, TPRKB, TTC28, TYK2, UBE2A, UBE3A, UBFD1, UCP1, USP15, USP47, VPS26B, VRK1, WAC, WDHD1, XPO5, YIPF6, ZSWIM8

Set: OVCA433
cell line derived from Ovarian Carcinoma Tumour (Cell Model Passports, SIDM00966)
Link: https://cellmodelpassports.sanger.ac.uk/passports/SIDM00966
